# Adrenal hypofunction

Organism: Homo sapiens
Source: Enrichr library PheWeb 2019
Set type: genes mapped to variants associated with a trait
Resource: http://pheweb.sph.umich.edu/

Genes (25):
- ABCG1 (ATP binding cassette subfamily G member 1)
- AC104057.1
- AGTR1 (angiotensin II receptor type 1)
- BEND7 (BEN domain containing 7)
- CCDC25 (coiled-coil domain containing 25)
- CSRNP1 (cysteine and serine rich nuclear protein 1)
- CTD-2162K18.4
- CTLA4 (cytotoxic T-lymphocyte associated protein 4)
- DPF3 (double PHD fingers 3)
- HS6ST1 (heparan sulfate 6-O-sulfotransferase 1)
- MKRN2OS (MKRN2 opposite strand)
- PCP4L1 (Purkinje cell protein 4 like 1)
- RP11-67H2.1
- SCUBE1 (signal peptide, CUB domain and EGF like domain containing 1)
- TRIM61 (tripartite motif containing 61)
- TSEN2 (tRNA splicing endonuclease subunit 2)
- TUT7 (terminal uridylyl transferase 7)
- WSCD1 (WSC domain sialate O sulfotransferase 1)
- XIRP1 (xin actin binding repeat containing 1)
- ZNF160 (zinc finger protein 160)
- ZNF260 (zinc finger protein 260)
- ZNF415 (zinc finger protein 415)
- ZNF529 (zinc finger protein 529)
- ZNF790 (zinc finger protein 790)
- ZNF850 (zinc finger protein 850)
